# RBM34

Organism: Homo sapiens
Source: miEAA, NPInter mature

microRNAs (9):
hsa-miR-181b-3p, hsa-miR-4262, hsa-miR-211-3p, hsa-miR-214-5p, hsa-miR-489-3p, hsa-miR-532-3p, hsa-miR-335-3p, hsa-miR-204-3p, hsa-miR-299-3p
